GO term: endothelial cell differentiation
Species: Homo sapiens
Database: Gene Ontology annotations
Description: The process in which a mesodermal, bone marrow or neural crest cell acquires specialized features of an endothelial cell, a thin flattened cell. A layer of such cells lines the inside surfaces of body cavities, blood vessels, and lymph vessels, making up the endothelium.
Identifier: GO:0045446
Parent terms: is a epithelial cell differentiation; part of endothelium development
Child terms with annotated genes: endothelial cell development (39); cardiac endothelial cell differentiation (6); lymphatic endothelial cell differentiation (9); blood vessel endothelial cell differentiation (7); endothelial cell fate commitment (8)
Aspect: biological process
Evidence codes: IBA biological aspect of ancestor; IDA direct assay; IEA electronic annotation; IMP mutant phenotype; ISS sequence or structural similarity; NAS non-traceable author statement; TAS traceable author statement

Genes annotated directly (8):
- EDF1 (endothelial differentiation related factor 1): involved in, TAS PMID:12040021
- KDR (kinase insert domain receptor): involved in, IBA
- JAG1 (jagged canonical Notch ligand 1): involved in, NAS PMID:10329626
- SETSIP (SET like protein): involved in, IDA PMID:22869753
- FSTL1 (follistatin like 1): involved in, ISS; IEA
- KDM6B (lysine demethylase 6B): involved in, IEA; ISS PMID:23856522
- MESP1 (mesoderm posterior bHLH transcription factor 1): involved in, IMP PMID:18297060
- SCUBE1 (signal peptide, CUB domain and EGF like domain containing 1): involved in, NAS PMID:12270931

Genes annotated directly: involved in, IEA (4):
ACVRL1 S1PR1 ACVR1 FBN1

Further genes annotated to more specific terms (56):
- CLDN3 (claudin 3)
- RAP2C (RAP2C, member of RAS oncogene family)
- MARVELD2 (MARVEL domain containing 2)
- PDPN (podoplanin)
- RAP1A (RAP1A, member of RAS oncogene family)
- PROX1 (prospero homeobox 1)
- AMOTL2 (angiomotin like 2)
- HEY2 (hes related family bHLH transcription factor with YRPW motif 2)
- NOTCH1 (notch receptor 1)
- FOXP3 (forkhead box P3)
- ICAM1 (intercellular adhesion molecule 1)
- RDX (radixin)
- MSN (moesin)
- ACVR2B (activin A receptor type 2B)
- RAPGEF1 (Rap guanine nucleotide exchange factor 1)
- TJP3 (tight junction protein 3)
- PROX2 (prospero homeobox 2)
- STC1 (stanniocalcin 1)
- COL18A1 (collagen type XVIII alpha 1 chain)
- DLL1 (delta like canonical Notch ligand 1)
- KCTD10 (potassium channel tetramerization domain containing 10)
- MYADM (myeloid associated differentiation marker)
- MET (MET proto-oncogene, receptor tyrosine kinase)
- TJP1 (tight junction protein 1)
- CUL3 (cullin 3)
- PDE4D (phosphodiesterase 4D)
- RAP1B (RAP1B, member of RAS oncogene family)
- MAGI1 (membrane associated guanylate kinase, WW and PDZ domain containing 1)
- PECAM1 (platelet and endothelial cell adhesion molecule 1)
- F11R (F11 receptor)
- TIE1 (tyrosine kinase with immunoglobulin like and EGF like domains 1)
- SOX18 (SRY-box transcription factor 18)
- EZR (ezrin)
- HEY1 (hes related family bHLH transcription factor with YRPW motif 1)
- RBPJ (recombination signal binding protein for immunoglobulin kappa J region)
- SOX17 (SRY-box transcription factor 17)
- RAPGEF2 (Rap guanine nucleotide exchange factor 2)
- CDH5 (cadherin 5)
- SMAD4 (SMAD family member 4)
- BMPR2 (bone morphogenetic protein receptor type 2)
- NRP1 (neuropilin 1)
- RAP1BL (RAP1B like (pseudogene))
- NRG1 (neuregulin 1)
- SPTBN4 (spectrin beta, non-erythrocytic 4)
- CLDN1 (claudin 1)
- TJP2 (tight junction protein 2)
- NR2F2 (nuclear receptor subfamily 2 group F member 2)
- DSP (desmoplakin)
- PPP1R16B (protein phosphatase 1 regulatory subunit 16B)
- AFDN (afadin, adherens junction formation factor)
- RAPGEF3 (Rap guanine nucleotide exchange factor 3)
- F2RL1 (F2R like trypsin receptor 1)
- PDE2A (phosphodiesterase 2A)
- GSTM3 (glutathione S-transferase mu 3)
- HPSE (heparanase)
- ROBO4 (roundabout guidance receptor 4)
